GO term: exodeoxyribonuclease VII activity
Species: Pseudomonas aeruginosa PAO1
Database: Gene Ontology annotations
Description: Catalysis of the exonucleolytic cleavage in either 5' to 3' or 3' to 5' direction to yield 5'-phosphomononucleotides.
Identifier: GO:0008855
Parent terms: is a DNA exonuclease activity, producing 5'-phosphomonoesters
Aspect: molecular function
Evidence codes: IBA biological aspect of ancestor; IEA electronic annotation

Genes annotated directly (2):
- xseA (exodeoxyribonuclease VII large subunit): enables, IEA
- xseB (exodeoxyribonuclease VII small subunit): enables, IEA; IBA
